tail ganglion
Caenorhabditis elegans, WormBase anatomy annotations

ganglion in the tail region (posterior to rectum).

Identifier: WBbt:0006977
Parent terms: is a ganglion; part of tail
Child terms with annotated genes: dorso-rectal ganglion (1474); lumbar ganglion (3381); tail neuron (4345)
Further genes annotated only to more specific terms: 4862

Genes expressed here (22):
- pgal-1 (putative peptidyl-alpha-hydroxyglycine alpha-amidating lyase pgal-1): WBPaper00053772
- nhr-12 (Nuclear hormone receptor family member nhr-12;Nuclear receptor): WBPaper00041419
- ric-19 (Resistance to inhibitors of cholinesterase protein 19): WBPaper00004371
- kal-1 (WAP-type 'four-disulfide core): WBPaper00005138
- pkc-2 (Protein kinase C;Protein kinase C-like 2): WBPaper00002733
- unc-53 (Adapter protein unc-53;Calponin-homology (CH) domain-containing protein): WBPaper00005353
- seb-3 (G_PROTEIN_RECEP_F2_4 domain-containing protein): WBPaper00041356
- arrd-17 (Arrestin domain-containing protein 17): WBPaper00040739
- pmk-2 (Mitogen-activated protein kinase pmk-2;mitogen-activated protein kinase): WBPaper00046439
- gei-8 (Nuclear receptor corepressor 1): WBPaper00042128
- kcnl-2 (Calmodulin-binding domain-containing protein): WBPaper00044193
- nmgp-1 (Neuronal Membrane GlycoProtein): WBPaper00062210
- pamn-1 (putative peptidylglycine alpha-hydroxylating monooxygenase): WBPaper00053772
- mbl-1 (Muscleblind-like protein): WBPaper00066410
- plr-1 (putative E3 ubiquitin-protein ligase plr-1): partial, WBPaper00046126
- drn-1 (GTP-binding protein drn-1): WBPaper00041405
- pghm-1 (putative peptidylglycine alpha-hydroxylating monooxygenase 1): WBPaper00053772
- nnt-1 (NAD(P) transhydrogenase, mitochondrial): partial, WBPaper00005552
- shn-1 (Protein shank): WBPaper00006456
- rimb-1 (Variant SH3 domain protein): WBPaper00057348
- spas-1 (Spastin homolog): WBPaper00053032
- sam-10 (Single-stranded DNA-binding protein homolog sam-10): WBPaper00037849
